# Intraflagellar transport proteins binding to dynein

Organism: Homo sapiens
Source: Harmonizome dataset WikiPathways Pathways 2024
Set type: pathway
Association: protein-pathway associations from curated pathways
Measurement: association by literature curation

Genes (27):
DYNC2I1, IFT46, DYNLL1, DYNC1LI2, IFT80, DYNLRB2, IFT25, IFT140, DYNC1I1, DYNLT2B, IFT81, DYNC2H1, DYNLRB1, DYNLT3, WDR19, IFT43, DYNC1H1, IFT122, IFT22, DYNLL2, IFT27, DYNLT1, WDR35, DYNC1I2, DYNC1LI1,
DYNC2LI1, DYNC2I2

Link: https://www.wikipathways.org/pathways/WP4532.html
